# developing vasculature of female genital tubercle

Organism: Mus musculus
Source: Alliance of Genome Resources curated wild-type expression
Aspect: anatomical structure

Genes expressed here (3):
- C1qa (complement component 1, q subcomponent, alpha polypeptide): (TS20, RNA in situ)
- Myl9 (myosin, light polypeptide 9, regulatory): (TS23, RNA in situ)
- Mpeg1 (macrophage expressed gene 1): (TS20, RNA in situ)

Identifier: EMAPA:31503
Parent terms: part of genital tubercle of female; part of developing vasculature of reproductive system
